Organism: Homo sapiens
Source: GTRD 20.06 (part 2 of 7)
Method: at least one ChIP-seq meta-cluster of the factor in the promoter, -1000 to +100 bp from the transcription start site

Bound genes, continued:
TVP23B, NEPRO-AS1, RNF150, ENSG00000119812, STON2, DIABLO, STAG1-DT, ROR2, TMT1B, KRT5, ZBTB35, TMEM181, CABP1, TSACC, MIR6853, PDXDC1, MRPS18B, AC093423.2, RNA5SP442, C2CD3, KBTBD13, TMBIM1, TXNDC15, DCTN4, KCNK6,
COL18A1, MAGED1, NBPF12, DPY19L3-DT, CCNE2, PRRT4, ZNF207, MIR574, DNAJC18, LOC101927687, ENSG00000234336, ENSG00000250346, LARP1, H4C3, FAAP24, TAF6, ENSG00000236318, CDYL-AS1, MPV17L, ICAM2, MIR3649, AC003991.1, METTL21A, DHX58, RTKN,
HMGCL, PITPNA-AS1, SRPK3, NREP, ENSG00000257622, NDOR1, PYCARD, TSPAN4, ENSG00000278200, KATNAL2, ENSG00000233099, RBM14-RBM4, ACOT7, RCHY1, ZBTB7B, MED12, MRPL21, LINC00629, CTNNA3, AC005332.6, MTCO3P38, AC092279.1, PARP3, PTX3, PDXDC2P,
TGIF1, MATN1, MIR3945, KCNH4, MRPL27, IGFBP2, RABGGTA, ZNF7, BTBD8, FUBP3, SDCBP2-AS1, ZNF407, PSMB4, KLHL28, PYHIN1, FBXO34-AS1, NTAQ1, RPL21P87, NUP93, PTPRJ, UBXN11, KLRK1-AS1, ADRM1, THOC3, ZBTB11-AS1,
ENSG00000231424, AL590644.1, RAC1, AC010327.5, PLS1P1, ENSG00000227722, LOC124900414, MYSM1, TNFRSF10A, MSANTD1, GABRR1, ENSG00000227262, PTPN7, LINC00163, LINC01339, ENSG00000241690, NDUFB5P1, MST1, RNU6-179P, AC022784.3, FARP1, S100Z, GPR148, NETO2, SOCS6,
HK3, SETBP1, RAB33B-AS1, ZNF268, TRAJ53, SPAG4, AL353681.1, NOVA1, MRPL47, H2AC13, ENSG00000215158, SYT6, ENSG00000264668, CIAO3, HOXA7, MB21D2, APOBEC3H, KLHL5, MAP7D3, SLC9A5, ST6GALNAC2, MLF2, POLR3GL, PARPBP, GSTM4,
GREB1L-AS1, AL671710.1, UBE2E2-DT, PHLPP1, CTSH, ING2-DT, MIR5189, SNRPB2, IL4I1, XRCC1, HADH, LUC7L3, SLC41A3-AS1, TUBA1B, AP1B1, ENSG00000269139, CXCL16, PLD4, GORAB, HSPH1, SRGAP2, TRAPPC3, PSMD5, DNAH7, TMEM143,
LBHD1, FXN, SPAG9, ENSG00000279576, SLC39A11, AC008572.1, ARF6, ENSG00000273734, ZBTB44-DT, MEGF11, ENSG00000204003, TOE1, CLPX, KHSRP, RABEP2, CDH17, ENSG00000165121, TRPV2, ENSG00000248092, FHL1, RIC1, SCO1, LINC01353, TRAJ21, CYFIP1,
CCM2, ENSG00000230612, AL390760.1, ADPRM, RFX2, ENSG00000250966, ZNF83, AC137590.2, MASCRNA, RNU7-1, GLRB, MIR6500, HMGXB3, ENSG00000229647, CALM3, PHAX, KLHL29, NPLOC4, PRDX2, DDN, CMKLR1, MRFAP1, FBXL15, KLHL6, TES,
LOC124901582, SLC30A5, FGF17, BICRA, PALD1, MTMR12, ABCB9, ENSG00000255517, RHBDD1, KLHL4, RAB5B, HEPH, KARS1, SPATA6, MBNL2, LINC01260, KAT6B, DHX8, NIF3L1, LINC01931, SNORD58A, ENSG00000223928, NCK1, RETNLB, APOM,
ENSG00000260007, RNU6-992P, AC004854.2, SCNN1G, POLE2, SNORD2, LOC390332, BORCS7, CCL3-AS1, SLC16A6, HIRA, MRPL55, LAIR2, LDB3, MTNAP1, AC099329.1, NME4, YRDC, ENSG00000266036, ENSG00000273796, RPL32P22, FAM151B, RIOK2, LINC03052, NMB,
TMEM210, ST3GAL1, CA12, AL928654.2, ZZZ3, NSL1, DLEU1-AS1, TLE7, KCNAB1, RAD21L1, MNT, ENSG00000267717, SNIP1, TSPAN3, DOCK11, ABHD6, CYP17A1, ZBTB21, SLC2A9, EOLA1-DT, EDEM1, ENSG00000233511, SERPINB8, HSBP1L1, STXBP6,
LINC01104, NCKAP1, C22orf23, IFT56, CYBRD1, IHO1, ATG9A, AFG2A, TCF7, CRY1, NECTIN2, H3P11, DOP1A, SLC38A2, NEUID, LOC124902629, TGIF2, AC073389.1, ENSG00000283571, C16orf46, PPT2, ENSG00000269533, EOMES, ALDH9A1, ENSG00000223768,
TM7SF2, ENSG00000266445, PSD3, NFIC, BRCA2, TRIM38, CDC40, CBX4, PNMA8B, SHF, DENND3, CDC42BPB, ZBED11, LRP11-AS1, DUT-AS1, MYEF2, FLVCR1, BOP1, PTPRC, ITGAE, FAM107B, ZCCHC17, CLECL1P, DCP2, AL353771.1,
ZNFX1, AC127521.1, PHYHIP, PDCD1, MDM2, KLHDC2, ENSG00000261202, MTF2, ENSG00000259066, PPFIBP1, UBA5, ENSG00000249888, H4C6, GCC2-AS1, CCNG2, ENSG00000250692, EIF4G3, SYNE1, EFNA1, CCDC134, SHROOM3, HS1BP3, SLC9A1, AL033528.2, TSPAN13,
GM2A, NLRP1, AC092120.1, ETV5, ENSG00000258104, PIK3R3, BMP6, ENC1, NDC80, AC005696.1, PRELP, ENSG00000238048, ENSG00000221514, ENSG00000279691, SETD1A, CDKN1B, SNAI3, VTRNA2-2P, MIR4716, AC025048.1, AC093865.1, Z99758.1, ZDHHC18, GDPD1, TNKS2,
MAP3K5, AGMO, ATG13, GOPC, ENSG00000196741, VEPH1, ENG, CD27-AS1, ORC5, ENSG00000227790, FUOM, ARPC5, PCDHGC3, ARHGAP9, P3H4, EXOSC4, ENSG00000261884, MTX3, SEMA3A, SLC2A1, USP14, ENSG00000232104, RPE, BMS1P4, SPMAP2L,
GARNL3, LOC107985688, RNF169, XYLT2, ANGEL1, EPHB6, ARHGEF3, SNORD58B, CRAT, MAPT, PIGBOS1, ZNF280A, MZB1, AL390866.1, GTF3C5, RN7SL337P, SCRIB, KDM4C, SC5D, PSMD3, LINC02644, PTPRN2, EFCAB14-AS1, PXYLP1, ZNF718,
PEX5, GLI3, ENSG00000200084, SNHG8, AL352984.1, DCLRE1B, HDHD5-AS1, LAPTM4B, APOL3, PIK3CD-AS1, AK8, INTS5, PDCD5, SPINK2, SYT3, MIR548H2, GARRE1, SNORA3B, LINC00112, ILDR1, GSAP, LAX1, DLEC1, ZNF501, CUTALP,
DCBLD2, EGFLAM-AS1, ZGRF1, TENT5B, C20orf203, BNIP1, NAGA, LINC02777, MRPL42, HARS2, PIGA, SLC44A3-AS1, CFAP276, NIPAL3, DAPK1, CFAP100, RCAN1, EIF3F, SFMBT2, ENSG00000170919, TCTN1, VPS41, LOC105374308, MCMBP, TMCC2,
GPX2, MIR4744, NCBP2AS2, SFT2D1, TRIM25, NFE2, SFXN5, ENSG00000232354, DPH3, MME, POLG2, MTOR, ZC3H14, HCFC1-AS1, LINC01436, PMS1, DHX29, LOC100421173, KPNA2, RRAS, RN7SKP107, YWHAQP5, CKLF-CMTM1, LOC112268198, DDX11L5,
ENSG00000280167, EPM2AIP1, TDRD12, BTBD2, PIGH, HNRNPA1, PPP2R5A, TRMT112P2, SLC44A1, KLF4, SMAD9, TNS4, GPALPP1, JTB, ENSG00000224647, ENSG00000270761, TMEM50A, AQP3, SEMA6A, ELOF1, ENSG00000205414, PLA2G4C, AC026471.1, EWSR1, PRMT1,
IMPA2, EPPK1, PLCD4, C1orf174, NFYC, ENSG00000234177, SERBP1, CAV2, NID2, TUBD1, FAM131B-AS2, IL33R, CD55, ZNF32, C1orf74, MLXIPL, LRTM2, LINC01303, SPINK4, SPDYC, PDGFA-DT, ENSG00000224786, WWC2-AS2, TESK2, KLHL32,
ANKRD42, ADNP2, DNAJA1, AP002383.2, MMUT, POLD4, WDR17, ENSG00000205579, SAMD9, CD1A, IGHMBP2, MACROH2A1, U2SURP, MAP4K2, AL162171.1, GOLM1, KRT2, C16orf89, UQCC1, MLC1, AJUBA, KDSR-DT, H2BC7, PPIAP51, LINC02280,
NEMF, MT-TI, GRK2, CHRNA3, CEBPZ, ARL2, BAG1, SLC25A38, CD300LD, ENSG00000256827, PKIG, CCR3, ECHS1, GALNT10, CFAP184-OT1, LOC124902108, PIK3C2B, PKN1, AL136301.1, SLC10A3, UBA7, SH3PXD2A-AS1, ARID4A, MROH7, LINC01354,
NIPBL, SYT10, ANAPC4, EIF5B, SH2B2, ECI1, MRPS26, ARHGAP23, GDPD2, TAGAP-AS1, KATNIP, WNT11, ENSG00000242073, ZSCAN31, TMEM234, ATG16L2, CABLES2, ENSG00000267173, TTTY14, HAS3, RNU6-284P, ENSG00000280014, ENSG00000277755, DBNL, SIX4,
BSX, MIEF2, SHISA9, C1orf21, PPP4R3B, STXBP2, COX6A1, ENSG00000244490, TBX6, GDI1, GUSBP1, TMEM167B, CCDC22, GBP2, ENSG00000272921, ENSG00000239453, BRAT1, CEP112, FKBP10, AMMECR1, DNAH2, RNF213, ZNF174, DNAJB9, AL161668.1,
COA3, LOC388248, BTN3A1, ATP5F1A, AC010634.1, LINC02731, BCHE, PAIP1, GFOD2, RHBDD2, PLEKHH3, HUNK, GAS5, CCDC51, AC027682.6, BORCS5, ZNF223, ENSG00000248275, CACFD1, ENSG00000265460, BRD2, PAQR9-AS1, RFC1, MOAP1, FAM156A,
DSG2, MLF1, SAMM50, SCAMP1, TMC7, VPS26C, SLC7A6, H3C4, MOB1B, RAB11FIP3, GMNN, KIF3B, LOC105372705, WIPI2, RELL2, ENSG00000230216, CNPPD1, ENSG00000253924, RNF141, ENSG00000272081, BIK, MLH1, ASAP1, ENSG00000237945, GPRC5B,
MDH2, ENSG00000245330, ALG2, ENSG00000226389, NIPAL2, ENSG00000256407, NEK2, TMEM221, ENSG00000261458, MRPL9, TPM1, MIR4512, RFNG, THADA, LRRC47, SYNJ1, ENSG00000231920, TBC1D10A, KLRF2, GDF9, TTC14-DT, ENSG00000249056, TSNAX, SLC17A9, OR4K8P,
ENSG00000270778, KIAA0513, AAR2, TTLL7, WDR7, ENSG00000280232, PRMT3, TOMM40, NMRAL1, ENSG00000226419, RLIG1, RPL8P5, NBEAL1, DDX27, TRBV27, SQSTM1, ENSG00000245526, ST3GAL3, RN7SL304P, MCUB, AC109322.1, MIA, Y_RNA, ERVE-5, ABHD4,
AL353708.3, AC022182.2, SDF2L1, AC020765.2, SCML4, ZNF436-AS1, GNG5, COMMD2, POLR2E, HDLBP, ATP5IF1, ACTL11P, ENSG00000229862, ENSG00000240875, AP000688.3, MED15, PDZD2, GK, IFTAP, PAM, AC011374.1, ENSG00000271002, POLR3G, RNA5SP212, CRYZ,
MIR181A2HG, AC007384.1, GSTM3, ENSG00000257155, RAD9A, L1TD1, CDK11B, CHTOP, STX6, EIF3H, IL23A, EEF1AKMT3, LRP3, MMRN2, AC084125.3, ZBTB34, ENSG00000230695, ENSG00000260572, SYCP1, ENSG00000260735, RNU6-136P, TRAPPC11, ENSG00000228318, ALKBH7, LINC00415,
AC074050.2, EEF1G, MGAT4A, ATG5, BANP, SCG5, STX7, USP44, TKFC, FAM120C, LINC03050, RGCC, GCN1, MAP1LC3B2, CWC15, ENSG00000223797, EXPH5, NUBP1, GBP5, ENSG00000282718, CORO2A, RNU5E-1, UNG, ANKRD20A3P, TMC8,
AL353152.1, RN7SL404P, COX4I1, TMTC4, PPCS, IGLV7-43, SUN2, RGL4, RASL10B, MED30, FYTTD1, ALKBH6, LOC124909446, UBE2C, ENSG00000259363, FOXN4, ENSG00000271119, ENSG00000264300, FZD5, U62631.1, PPDPF, PRRT2, TRAV31, ENSG00000279005, BOLA3,
MRPS33, PPM1E, ENSG00000228283, ATPAF2, LOXL1-AS1, CYB5D2, PDE8A, ANKRD42-DT, SMIM35, ENSG00000253460, RPL27, RELT, KCTD21, LINC02101, TAF2, MXRA8, BTN3A3, SDR42E1, PSMD14, DCUN1D5, SIX1, LINC03034, FMR1-AS1, PPP1R42, CTSS,
PPP3CA, SIGLECL1, ENSG00000111671, ENSG00000225253, PCSK4, TRIM7, MGAT5B, ASL, ENSG00000188223, LOC124906146, TRABD2B, ENSG00000261514, AL031848.2, TRIB2, ZNF250, AC138028.4, MTMR9, ENSG00000276089, LTF, SFXN3, CDC20-DT, LINC00656, AC005225.2, ENSG00000283224, BICDL1,
CDK6, AL162412.1, LOC122526780, ENSG00000255139, PAXBP1, TRMT2A, RNA5SP456, ARHGEF7, TRABD-AS1, EFCAB14, ETFA, RAD23A, ENSG00000229282, HIC1, MLKL, MIR4305, NPM3, LRRC51, ANKRD46, ENSG00000255432, AC130343.2, MLYCD, CCNY, TBC1D13, JTB-DT,
GRPEL1, MYBL1, SURF1, ENY2, ENSG00000254621, AURKA, DTNB, IRAG2, INSR, HUWE1, SALL4P4, AC005580.1, UBQLN1-AS1, AC127002.2, ZNF3, ADAMTS7, STOM, ENSG00000122043, EHMT1, EIF4E, COX16, RAB4A, RNF39, VEZF1, TRIP10,
ENSG00000214534, L3MBTL1, ENSG00000248846, GP5, SUCLA2-AS1, SEMA6C, POLD2, HSD17B1-AS1, AC010336.1, A1BG, AC012615.1, CHPF2, AC027575.2, TEX28, ENSG00000235303, ENSG00000213297, LINC01410, BLTP2, IGHV1-67, C15orf61, H2AC14, AL161937.1, RTL8A, LINC02870, LINC01972,
CARMIL2, OASL, SLC25A25, ENSG00000184068, BEGAIN, ENSG00000249264, TMEM33, ENSG00000279620, ENSG00000268750, LOC124904687, SIPA1L1, BAHD1, KBTBD8, AL139412.1, LTB, MIR6876, MIR5698, PTPRR, ENSG00000278778, ENSG00000229947, MRPL36, SLC16A5, ENSG00000258376, CREG2, GJC1,
ENSG00000228485, SEC24B-AS1, ENSG00000205534, TXK, DDX19B, ABCA10, JDP2, BHLHE22, ENSG00000229407, C16orf54, HP1BP3, CDH2, AC135048.3, SNRPD2, VLDLR-AS1, ENSG00000257624, SMO, ENSG00000237854, MARCHF9, CCDC28A, DYNLT2, PARD6G-AS1, ENSG00000133808, AC022113.1, DNAH14,
DDX21, ENSG00000159247, MCRS1, TBCEL, PPP1R3G, AUH, PTENP1, ENSG00000281825, NPL, FBL, AC124067.2, TM7SF3, KCTD13, RAB3B, ENSG00000229097, LEPROT, NFIA, C12orf75-AS1, ZNF850, NPHS1, ZBTB12, MIR4460, ENSG00000264031, ENSG00000262703, ATAD3B,
MTREX, XXYLT1, ATP10D, RBFA, ARPC1B, LINC03021, MTARC1, TMEM175, AL590705.1, ENSG00000230530, CRCP, UBTF, UBB, ZNF280D, RNF115, IFT81, ARPC1A, CASP1, SEMA3C, ENSG00000227803, ENSG00000176933, TK1, OSGEP, LRRC75B, GPR108,
KIAA1549, CNTN2, MT-TY, PFDN4, PPARGC1B, LDB2, PMS2P3, FBXO17, HOXA1, CCDC144A, DEDD2, PPM1G, RPGRIP1, LOC100130731, PNRC1-DT, ENSG00000259632, MRPL30, FBXO9, GHDC, GPR68, SLC9A9, LOC100129734, HSPA13, ENSG00000223503, PRRT3-AS1,
ENSG00000230658, YWHAG, ENSG00000271918, ENSG00000253234, HDGF, HMGB3P4, LAPTM4A, PAFAH1B2, PHRF1, TUT1, ZNF566-AS1, KCTD9, ALDH6A1, TRAJ60, ZFP82, PRPF39, NDUFA12, NRP1, KMT2B, SNRNP200, GNA15, ZNF623, NOTUM, PCDH18, ENSG00000283155,
KRTAP5-14P, ZNF705A, LTBP1, VDAC1, MIR548H5, ATP5MC2, RPL27P3, ENSG00000267475, SPPL3, RWDD3, STIM2-AS1, ANKMY2, EIF3K, MMP11, ADAMTS10, MOV10L1, LPGAT1, SELP, BICRA-AS2, RNF103, NUP160, SLC38A1, ZNF670, NSMCE1, BSN,
H4C8, PCBD1, HSD17B7, PTGER1, ENSG00000229289, ANXA4, ARHGEF28, ACKR3, ACAD9, PPP1R14A, KDSR, LSG1, AP1S3, NCOA1, ING3, GLP2R, DCAF12, CYP4F36P, CEP104, RNA5SP55, DGLUCY, ENSG00000279491, ADORA2A, ENSG00000279119, DMAC2L,
RPS21-DT, TNFSF18, CHD6, UTP6, CDIN1, NAA35, CARD16, MOB4, KLHL27, SLC39A9, CYB5R3, PITX2, PEX16, PPARGC1A, ADGRL1-AS1, PICALM, ENSG00000264164, DYDC2, LOC124901990, PROB1, LOC124904695, GNA13, EIF3J, RNA5SP242, SREBF2,
ENSG00000229386, RAB15, AC117498.1, STOX2, EXOC8, SNX12, RBIS, ENSG00000282988, MYO9B, SLC16A1, DNAI4, LNPK, LURAP1L, KMT5A, SH2D3A, SMIM10L2B, H1-3, ZNF488, NAPRT, TRAV22, TRIP12, KHDC1-AS1, HK2-DT, UNC93B1, MT-TG,
MT-ND5, PSMG4, CLCN3, PET100, RIOX1, ITGB1, EOLA1, LOC124902769, USP27X, PTTG1IP, ENSG00000243300, SLC25A18, ALDH3A1, DCLRE1A, RIPOR1, NTN1, SNAP25-AS1, ENSG00000279646, PRAME, COG4, ENSG00000231188, NFKBID, CRPPA-AS1, VCP, CDC45,
ASB1, ENSG00000260148, NFKB1, ZNF574, TIAM1-AS1, SDHAF2, ENSG00000229792, MIR2355, PPAT, PEF1, RN7SKP46, CHI3L1, ENSG00000220256, ENSG00000227910, SAMD10, AC013726.1, ACYP1, LINC01013, MIR4300HG, PLA2G2C, TTC8, PORCN, UNC13B, WT1, ZBTB24,
PPP1R10, ARMC7, NAA50P2, ACKR2, NADK, LINC02213, ENSG00000283549, LINC02482, DET1, PYGM, AC005332.1, RPS20P29, TMEM147, CAMKK1, LOXL3, PPIE, TMEM271, PTPN11, CRELD1, STAP2, ENSG00000259079, ACAT2, ST7L, LOC124900339, TSFM,
GMEB2, MEFV, TFAM, RPS10P13, H3P3, ENSG00000275015, RNA5SP75, STAU2, MRTO4, LOC101929566, MRPL37, ENSG00000226773, EIF4H, ENSG00000267477, SAE1, AKAP9, ZNRD2, LIMK2, ZNF236, PAK3, SLIRP, ENSG00000258826, AC090844.2, NT5C, SHARPIN,
RNASEH2B, CA11, REEP6, AC098850.2, AL137060.3, FOSL2-AS1, MTCH1, PFAS, SLC22A15, MIR4278, ATG9B, TMEM42, ENSG00000256742, CENPI, NDST3, PHB1, MIR3180-5, ENSG00000245322, MS4A7, MIER1, RNA5SP243, SEPTIN7P2, SNHG12, PCAT19, LINC00896,
LINC01917, RCOR3, AC093904.1, MED6, MYBPH, PKD2L2, SCML1, EMC1-AS1, RAB5A, PGBD2, EXOC3, CRYBB2P1, ENSG00000258887, ZNF317, GBA1, SLC12A9-AS1, ATP2B4, AC134043.2, MIR615, EIF5A2, E4F1, TNKS2-DT, ALG8, COX15, AC012508.2,
NDRG1, CHRNA6, USP49, CNBP, RN7SL824P, RNF114, RTN3, ZNF182, RAD51D, IGLC1, SIGLEC17P, FARS2-AS2, TPTE2-AS1, AQP7, ANKRD16, AL049780.2, DNAJC27, GNPDA2, AC093484.2, RNU6-951P, GZF1, RBP4, ENSG00000257221, TNFRSF4, CRTC3-AS1,
RPSAP31, FAF2, AP006287.2, HCK, ENSG00000214189, ELOVL2-AS1, NOL12, HABP4, NXNL2, ENSG00000250770, CLDND1, EFCAB6, CIDECP1, LRRC14B, MFSD8, RCSD1, SLC18A1, TRMT61A, LRRC2, SLC35F6, RPLP2P4, NDUFB2, SLC2A3, RNF139, RB1-DT,
ENSG00000264488, RCBTB1, COXFA4L3, CELF6, EZR-AS1, AL138767.1, CCDC167, HSPA4, GNAI3, IGHJ3, AC004637.1, AC008280.3, IGHV3-64, LINC01227, IKZF2, STAT1, RNU6-287P, LOC124902280, ENSG00000181227, PIGQ, SAP30L-AS1, DUSP2, AL161729.1, TBC1D1, REV3L,
CYC1, LINC00229, WDR45, SLC19A1, CHMP5, AL020996.1, ENSG00000242527, PSMG1, CXCL2, GPATCH3, MIR3150BHG, ZNF140, DNASE1L1, NCOA6, NUDT21, STAU2-AS1, GRIK1-AS3, SNAI1, SLAMF9, LILRA1, REL-DT, ENSG00000242507, RNU6-1105P, AGFG2, LILRB3,
CROCC, ENSG00000256210, GTF2H4, KIFC1, ENSG00000250344, MIR186, ATP8B3, AC011726.3, ENSG00000259712, LOC105369885, KRTCAP2, CEPT1, DYNLT4, ENSG00000243766, TTF2, COG5, NR4A1, ARIH1, FBXO24, STKLD1, ABLIM3, CCR9, AC022726.1, ENSG00000234571, GPANK1,
IBTK, IMP3, ANKRD34B, CLCN4, ENSG00000271474, ZEB1-AS1, ANKRD11-AS2, TBL3, LRRC53, L3MBTL3, TRIM28, POLR2G, UVRAG, BIVM, CALR, RPL3, HCG18, HSD11B1-AS1, CD63, MIS12, UBXN2A, OR51E1, ALG1, ARL6IP6, EPB41L4B,
TMEM167A, ENSG00000249519, AC114321.1, ADCY6, THOC7, ENSG00000257808, KAT8, AC087292.1, PARVG, HSPE1P19, LL0XNC01-250H12.3, FBXL13, DDX23, AC084346.1, HIPK1, SNHG1, TXLNG, SLC52A2, ABCD4, SRM, SARAF, RPL18A, CD300LF, AC010201.1, ENSG00000259096,
EVA1B, SLC29A2, ATP5MG, RNVU1-34, LOC101928253, USP1, ASIC1, ENSG00000267737, RAB8A, FPR2, KIF3A, YPEL3, RPL28, EXOC1, RPS16P6, STMN1, AC008966.2, GAS2L3, AC005840.2, NBEA, TKTL1, SLIT1, ENSG00000234350, LOC107985020, TDRG1,
IGLJ4, PRR9, FBXL16, ZNF439, KNOP1, FAM20C, AC027601.4, KLHL41, LOX, KRT8, CTDSP2, DIAPH3, ENSG00000235988, AP001429.1, ENSG00000272172, ENSG00000250309, DYNLL1, FBXO2, ANKS6, LINC01255, AF233439.2, NOXO1, MLX, MEIS1, LYRM4,
CHST6, ZNF354C, ENSG00000269388, ZNF346, POLR2M, MRGPRX2, PRSS3, AL645608.4, URB1, ZNF669, AL139022.2, TMEM97, FILIP1L, VIL1, NCBP2, AC026691.1, TNFSF4, PCSK6, UPF3A, TMEM63A, ZNF737, LAPTM5, ENSG00000253981, VPS50, CAND2,
GDF11, ENSG00000227160, ENSG00000212127, AL355076.2, RBMS3, TXNRD2, MAN1B1, SGSM1, MRPL18, BNIP5, IGLV7-46, GNPTG, GUCD1, MFSD12, ENSG00000227508, HYLS1, RNA5SP481, ZFAND2A, AC012574.1, LONRF1, DIRC3, PPP6C, SUPV3L1, UTP3, ENSG00000279520,
LOC124900428, ENSG00000283143, REL, ZNF879, FAM76B, ENSG00000233410, HNRNPH1, KCNJ8, MYH10, GAD2, PIN1-DT, ENSG00000224358, HAGLR, MOSPD3, TMEM218, AL592071.1, CFL1, AC145124.1, ENSG00000282199, ETS1-AS1, POLR1A, SDHAP2, C6orf136, PPP1R26-AS1, TMSB10,
PEX5L, MIA2, ENSG00000214646, UBE2G1, CCDC102A, ENSG00000228159, ITFG2, MAMDC2-AS1, CENPH, SNW1, ENSG00000263370, BRD1, HJV, ENSG00000280187, RASA2-IT1, LOC124905119, TSPOAP1-AS1, KATNAL1, DPYD-AS1, AC009812.1, C1QTNF6, ATP6V1G1, CCDC90B, SMC4, SERTAD2,
CHMP4B, CNPY2, ENSG00000273184, LYAR, MIR4488, NR2F2, WDR45B, ZNF892, SLC39A10, PITHD1, MRPS9, FAM219B, DGCR6L, TENT5C, RANBP17, PLA2G4E-AS1, AC103876.1, ERRFI1, ASPHD2, LINC00869, LINC00885, ZNF347, GTF3C1, THAP8, LAMA5,
AC104662.2, IL1RN, CLIC4, CSGALNACT1, SLC6A6, NDRG4, IFNAR2-IL10RB, MIR3155A, VPS13C, SH2B3, GFAP, CCNB1IP1, RBM33-DT, CFAP157, AC242426.3, OGDHL, NPAS3, U2AF2, UBE2V1P6, ENSG00000224968, GTPBP2, SGO2, ITM2A, SUMO2P13, LINC02008,
RPL12P43, AL365436.2, ENSG00000163602, RPL37A-DT, TMEM242, HIBCH, WNT2B, ENSG00000258101, UBE2E2, HIVEP2, LANCL1, IBA57, SUSD6, CELSR2, NDUFV2-AS1, RINL, KCNB1, ENSG00000259238, ENSG00000264920, ENSG00000272888, TRIM33, LPAR6, SPTY2D1, PKNOX2, LINC03007,
DDX3Y, ZNF668, AL138895.1, PRUNE2, AL354813.1, IL18R1, NAA30, IGLV3-9, H2BC9, LAP3, RORA, LRRC31, CENPT, MAEL, ZNF20, MRPL19, TRPC5OS, SNX27, SLF2, KRT13, CD109-AS1, AL158211.2, STEAP1B-AS1, TPM3, PDE4D,
ENSG00000226853, FERMT1, CDC42BPA, KIF1B, ATP6V0A2, ENSG00000234592, ENSG00000277968, CCDC78, GAB2, PRKAR1B, SEMA4D, NAA40, ZKSCAN3, UBXN10, SMIM19, POLD3, EXOSC10, COA6-AS1, ENSG00000213160, IGF2BP3, ENSG00000282278, GNE, AC022706.1, TRBV8-1, ALKBH3,
AC004156.1, KMT2A, C8orf76, LINC02817, PFKFB2, ERFE, GEMIN2, TRAJ20, AP001046.1, ARPC3, RAB42, WDCP, SYCE3, PPP2R5E, PHF12, OCEL1, MIR199A2, ZNF585B, ENSG00000260101, ENSG00000225506, ERG, NUP54, AC105137.2, ARL14EP, UHRF1,
GDF15, POLR2B, GBGT1, AC135279.4, AC007879.2, TBXT, CYB5R5, B3GLCT, ARHGAP19-SLIT1, HMGA2-AS1, NDUFAF7, AXIN2, TIMM23, GPLD1, C2, TXNDC17, BRI3, PIH1D2, YPEL2, LOC117779438, RAG2, MYC, SRP54, HLCS, NUDT16L2P,
MTOR-AS1, GDF5, TRAK1, FBXO6, RBCK1, FBXO27, ENSG00000185168, NAT1, NUDT3, INVS, Z93930.2, LIMD2, ST3GAL2, ENSG00000279497, AC044802.2, FRMD5, DIP2C, PDLIM1, RNA5SP371, ZNF431, TIGD3, ENSG00000152926, PLP2, BPI, CHD9,
IFT27, CMYA5, DENND1B, ENSG00000235586, DIPK2A, RNF20, SEC24D, VPS16, FLOT2, SP2, DUSP4, SLC41A2, NMD3, ATG4A, RPS25P7, RSBN1L, CST3, AL360268.2, UMPS, STAMBP, PNKP, USH1G, SFSWAP, SNORD43, CIMIP4,
IFNA2, ENSG00000231770, LOC124904769, ENSG00000255254, HOXC10, RAB11FIP5, TMEM131, CCDC181, ENSG00000223635, EXOSC2, MEF2C, DAG1, ENSG00000267426, RNF138, GCA, ENSG00000254887, BMP2, TIMM8A, FAM117A, ZKSCAN4, RCAN2-DT, BARHL2, VTCN1, GINS2, RRBP1,
MECP2, DEK, AC002480.4, NECAP1, MXD4, MYBL2, MUC12, LOC388282, DLEU2, ZNF512B, CAPN14, AC136475.3, SMPD1, CENPL, ANXA9, WAC, TMEM121B, TP53, C1RL, FASN, ENSG00000258623, NCF4, OPA3, ELP5, RAB3D,
ENSG00000170089, DPY19L1, BMP7, ZNF70, NDUFAF4, ZNF24, ENSG00000233720, ENSG00000248682, BRSK2, ENSG00000279504, ZNF8-DT, DTWD1, GLIPR2, CADM2, PPP2R5C, SPAG16, C2orf92, RAN, ENTPD6, RNF121, LINC01888, CDK5RAP3, CHM, NKD1, AL358473.1,
EBF3, TXNL4B, LRRC36, L3MBTL2, LRP1-AS, MIDEAS, TAF1A, NARF-AS2, LOC124905134, PTP4A1, ENSG00000234816, ENSG00000263045, MIR4487, FAM110A, UBL7, ENSG00000272662, CLCC1, SLC16A3, ODAD3, CENPU, HNRNPD, CHD3, DNA2, TRIAP1, NEU4,
CTSK, MTHFD1L, TLN2, FJX1, PSMB8-AS1, RANBP6, PKN3, AP002892.2, DPY19L3, RNASE11, MPI, PCDH10-DT, AC010335.1, SLC38A4-AS1, PPM1K, AC006111.1, CRYGS, ATXN1L, CATSPERQ, PBX4, LOC105373974, MIR132, ZMAT2, EIPR1, ENSG00000227589,
LOC100128093, IGHVII-53-1, CNTNAP2, C17orf100, SLC35E4, HMGB3P18, PLXNB1, OGFOD1, HEBP2, ENSG00000183586, ALAS1, C3, AL139384.2, VNN1, AL591848.3, SKP2, ENSG00000231294, LINC02391, CXCR3, PRR36, HSPA8, MT-ATP6, INO80B-WBP1, RANBP10, CLP1,
HNRNPA0, PTCD3, POU2F1, TBCD, AP005264.4, LRFN4, AL354824.1, RNF144B, FAM135A, MEF2C-AS2, GPATCH2, MIS18A, ENSG00000242387, TMEM150B, CPM, BTLA, POGLUT1, MIGA1, ZNF525, ANKRD24, SNCG, ASH1L, PRX, BNIP3P8, CEP83,
SIM2, RPLP0, ACBD3, CLDN23, WDR77, RAB3C, MST1R, SAFB2, RRAGB, RNU6-508P, TESPA1, PRSS47P, HACD2, VMAC, ANO6, MIPEPP3, CCNT1, KHDRBS2, SERPIND1, SH2D7, ENSG00000235910, MRPL33, SET, PSMD6, H2AC15,
RNF19B, SLC25A39, A1BG-AS1, ENSG00000248925, CALCRL, H1-2, LAYN, RPS9, NOL6, WDR11, AC133634.1, ENSG00000282206, TTC14, GNAQ, HDAC9, ENSG00000215483, RHEX, PTGES3L-AARSD1, PYGL, LOC729654, KRIT1, SRR, HIST1H3B, ALDH16A1, AC112219.2,
NCALD, LINC01794, H3P33, ENSG00000258674, ZNF787, B4GAT1-DT, DYRK4, ZNF233, RAP1GAP2, RCAN3, ABCG2, C11orf24, CIB1, AC008734.2, PWWP3A, ZAP70, WDR73, AC064801.1, ACTA2, CNIH3-AS2, PRKACB, HDHD3, CCDC77, WARS2, GNPDA1,
SOX9, LOC105372725, MAP2K5-DT, ENSG00000187695, ENSG00000149557, LINC01970, ENSG00000260430, MIR4531, CLCA1, ELOC, AC112907.1, SEZ6L, LIN9, ZNF391, STK25, SRSF4, ENSG00000213888, MTCP1, RBM15, PGA5, BBX, TPGS2, IFNG-AS1, PFN1, NTMT1,
ENSG00000238063, APOL2, SFT2D3, SUCLG2, EFR3A, PLAGL2, ARID5B, BZW2, ENSG00000248884, WDR55, RELL1, CCDC150, ENSG00000281741, LINC01671, ENSG00000267375, LOC105372753, H2BC15, AC114271.1, CCDC80, AC023906.3, GTF2IRD1P1, TOP6BL, FBXO21, ESS2, ENSG00000178636,
AP5M1, NDST2, AL513122.2, SCN4B, SNORD60, ENSG00000229140, ENSG00000279227, NKIRAS1, SF3B1, LOC100129434, WIPF1, CHDH, ENSG00000249421, RNU6-593P, MT-CYB, CATSPERE, MIF, ENSG00000278020, PELP1, EMC9, ENSG00000255073, RPF2, PLAAT4, RNF215, ZNF25,
MIR4766, CYP20A1, PLIN2, TMEM222, TMEM63C, DHX33, MORF4L2, TIMM10, RNU5F-7P, CD1D, MIR4432HG, ENSG00000223847, ZNF709, AL391069.3, SRRM2-AS1, ENSG00000267360, BMAL2, ZSWIM9, ZC3H18, RPP38, PRPF31, ENSG00000175841, ABCB8, KRT10, POP4,
RIPK4, FAM3B, KANSL3, EFCAB7, LOC101929536, MAP3K2, ENSG00000230910, LINC01431, ZGLP1, SEMA3F, RPS6KB2, SAYSD1, ENSG00000225880, SLC43A3, DMD, DTX2P1-UPK3BP1-PMS2P11, ARK2N, WT1-AS, JMJD8, FGFR3P6, H4C4, HRAS, AC092117.1, ZNF414, TEAD1,
FSTL5, DBN1, ASB6, FBXW7, ZFAT, LOC124907725, ENSG00000196295, HES4, AADACP1, AC015853.1, ENSG00000244717, GSDMA, CCDC146, SLC9A7, ARHGAP30, CEP95, LINC01215, ENSG00000260564, LOC102723838, EP300, SMURF2, ENSG00000242337, AC108025.1, VAMP4, AOC3,
PLEKHM1P1, Metazoa_SRP, ATXN7L2, SH3TC1, C2CD4A, LINC02367, HORMAD1, DNAJC19, POLR2K, MIR3925, AC012368.1, TAB2, WWOX, PMCH, ENSG00000267986, WDR59, NDUFB10, ENSG00000225138, CFB, CDC25B, GTF2I, ZFP3-DT, ENSG00000225975, DENND6A, CC2D2B,
ENSG00000283332, MAB21L3, ZDHHC3, NGDN, SASH3, KANSL1-AS1, ITIH4, BIRC3, AL139288.1, ENSG00000243479, MIR3939, UBP1, RBM8A, UTP25, LINC00926, CCR5AS, RNU11, RNU6-565P, LRRC42, ADGRB3, TMOD1, ENSG00000237380, COL13A1, AC010333.3, ZSWIM7,
STARD9, ZMYND8, DDOST, ENSG00000229999, TGFB2, COQ7-DT, DOHH, KLF3, LIN28B-AS1, RTL6, ENSG00000249149, ENSG00000248161, FCRL4, HAPLN3, STEAP2-AS1, GCNT2P1, NMBR, MIR1245B, MBD2, ZNF213, HMGA1, CEBPB-AS1, FBXO48, ICAM1, DYNC2I1,
GART, TMEM30CP, MTND2P7, IVNS1ABP, NUMA1, ENSG00000267146, TMEM9B, ENSG00000278404, TFAP2C, AL138995.1, TOM1L2, SPTBN5, RNF186, SMPD3, SMAD3-AS1, SMG5, ENSG00000251148, SKIDA1, ENSG00000239719, ENSG00000251131, P2RX5, RSKR, POFUT2, AC108136.1, PDCL3,
CXADR, TRA2A, CTSD, BCORP1, AMPD3, LECT2, ENSG00000258380, SEC61G, BEST1, ODC1, ELOA, RGS14, CHRNE, JCAD, STARD3NL, FIS1, RAB7B, LPAR2, RBBP4, OPRL1, LINC01426, PAIP2B, ENSA, AP001453.1, ATAD2B,
LOC124900375, MT-ND1, SNRPG, AGPS-DT, EVPLL, THAP1, AL450468.2, TRAT1, AC063962.1, ENSG00000260475, KIAA0319L, PLA2G2D, RNF182, TAP2, LPAR3, KCNH2, RDH11, ENSG00000283445, C1orf21-DT, IL11RA, ENSG00000151067, GPX1, FEZ2, LOC100507562, LINC03140,
MIER3, LINC02800, P2RY11, ENSG00000262587, ENSG00000246560, ENSG00000246250, FHAD1, MRPL40, ENSG00000233058, PLIN3, ENOX2, TMEM116, PGAM1, SLC4A1AP, AL136369.2, BABAM2, CASC3, TFDP2, STPG2, PLSCR1, ENSG00000235042, GAPDH, MLST8, CEP135, BAP1,
ENSG00000105889, TTC39DP, ERO1A, CFAP95-DT, CARS1, KIF20A, RAPGEF5, TRGV10, TCAF1, LGALS8, ENSG00000093100, CNOT11, EFHD1, ENSG00000259088, POU2F2, ELOVL7, NOC2L, ENSG00000256500, CD44, HIPK3, TMEM255B, NSUN3, NAGLU, PCDHB9, ADAM33,
OR10AA1P, MIR6871, IGLL5, CHIT1, TAF11, DST, ENSG00000270562, TLE4, CUL4B, ENSG00000205682, AC100830.2, EMP3, SELENOS, ZNF101, TPTEP1, BCKDHA, ENSG00000231170, AC233992.3, AC008403.3, C17orf67, EHF, TFEC, AMANZI, ALG6, ENSG00000281039,
TRIM34, LNCMB2, CCDC13, ERICH3, WRN, CD109, H2AC16, UBL5, HLA-F, SFRP5, MRC2, BCL2L12, ENSG00000267581, ENSG00000224467, PPRC1, TSR3, CRISPLD1, COQ2, PODXL, ENSG00000275294, CCNO, ABHD2, ABCA5, FAM24B, ENSG00000278041,
AC022726.2, ZNF808, AC006449.2, ENSG00000250634, CP, ENSG00000269014, CDC23, ENSG00000201581, COX7C, NANOS3, COX6B1, ULBP2, ENSG00000260971, TRIM41, TOP3B, ZBTB9, TARID, UPP2, JAML, AC025580.3, Z93241.1, ALOX12B, CNNM2, PODNL1, INPP4B,
PLXNB3, HAUS8, GATB, BID, LZTR1, C5orf63, TUBG2, ENSG00000250129, BLVRA, THBS3, PARP10, FTLP8, MSC-AS1, ZDHHC20P1, ENSG00000204709, FOXD1, RPLP1, ZNF273, AHCYL1, GRIFIN, JOSD1, DPY19L4, AC074212.1, CLDN2, ZBTB39,
DKFZP434A062, IQCF2, AP005329.3, ZFYVE21, KLHL8, PUM3, KLC1, AC109462.1, FADS3, SNHG28, PCGF6, KBTBD6-DT, VWA3B, KYAT3, LOC100418888, ABHD17B, ENSG00000244286, AC021188.1, AC131159.1, NFE2L3, AC013403.2, CCNB3, SIGMAR1, PSMA3, ZNF397,
QPCT, RFTN1, AC108727.2, RNY3, ENSG00000266865, LIAT1, FOSL1, SEC23B, ZNF143-AS1, LOC101927450, LINC02361, LINC00327, CEP20, ZNF10, AC005540.1, PTAR1, PPP1R37, DPYSL4, CCDC194, BLTP1, MRPL46, TOLLIP-DT, UCKL1, CASP9, ENSG00000270652,
SNX4, ENSG00000279334, ZNF608, AC068790.9, MYORG, LCMT2, LINC02733, ANGEL2, IGF1, TTC4, PLEK, ENSG00000275908, ENSG00000215464, AC006967.2, PPP4R3B-DT, ATP5MK, CCDC43, AFG3L1P, CCDC163, ENSG00000272657, SPICE1, ENSG00000279229, AC079612.2, ULK1, TRAIP,
SNX10, AC007036.3, ENHO, IQGAP2-AS1, PDE4DIP, MEX3A, PHF13, NKX3-2, PADI2, LINC01258, CDC42, PPP2R3C, ENSG00000278773, PPIB, PCDH8, UFSP1, ENSG00000253720, AC091132.2, ENSG00000260774, TMEM74, DYNLT3, CIAPIN1, ENSG00000064489, ENSG00000228327, AC051619.8,
ENSG00000236527, TMA7B, OVOL1, UBE2L3, ABL1, LOH12CR2, VPS45, HHAT, CCDC117, LINC02328, ENSG00000277188, CNPY4, TRAV18, NELL2, DENND10, TIMP3, ACSS1, ENSG00000225914, ENSG00000234323, ENSG00000255292, NEGR1, RNU6-232P, ENSG00000253320, EME2, ENSG00000260233,
MGLL, ENSG00000258689, MINPP1, GYPE, AP4E1, AP001269.4, SLC51A, TMEM115, AC092535.4, RABL2A, NMT2, PDCD10, ENSG00000267097, BEX4, ZNF582-DT, ENSG00000271495, IL16, ENSG00000267144, USP18, IQCK, SNORD14A, TRAJ19, TRBJ2-2, ADGB, SLC9A3,
HMGN5, ZDHHC7, MT-ND4, ZNF573, PHLDB2, HCFC1, SLC7A1, COL1A1, C2CD2L, SLC25A4, SCYL1, AC079385.2, TRGC1, MTG2, LHX9, LOC105371735, ENSG00000235734, DNAI7, AKIRIN1, ENSG00000274740, NKAPL, CLIC5, MRPL22, ETV3, SH2D1A,
GAREM2, SESN1, AC108463.2, AC068580.1, NLRP7, CLK4, MXD3, ADD1, TP53I11, ATIC, SLC37A3, ZNF500, AC051619.6, TBX4, LDHD, NOTCH2P1, VPS39, DEMA1, ENSG00000279021, MPP2, GLB1L, CEP83-DT, MYO1D, PRICKLE3, AC079305.3,
PYCR2, UBE2T, PUSL1, VANGL2, STK35, PACS1, IGHV3-30, MIR1976, LOC645266, GRK5, TNFRSF14, AC080013.5, AL157762.1, GSK3B-DT, SEC24B, CIDEB, SIAH2, RBM39, EPS15-AS1, TENT5A, SBK1, RNU4-79P, NUTM2B-AS1, USP28, MARCHF7,
ENSG00000226659, TICAM2, AC044849.1, TDRD3, LINC02723, VPS13B, RNA5SP331, SPA17, DUSP11, LCP1, CDK13, H4C12, RUMY2, OR4K11P, CLEC2D, DRG1, C15orf40, ENSG00000249209, FANK1, MYNN, SERTAD3-AS1, LINC01692, GEMIN8, CSGALNACT2-DT, FUZ

Factor: MYB (MYB proto-oncogene, transcription factor)
